Organism: Homo sapiens
Source: Enrichr library BioPlex 2017
Set type: proteins that physically interact with the named protein or belong to its complex
Resource: http://bioplex.hms.harvard.edu/

Genes (13):
SNRNP70, ELAVL2, GSPT2, CLK3, U2AF2, LUC7L2, NKAPD1, H1-4, CDX1, SNIP1, ZC3H18, ZC3H3, LUC7L

Gene set: SRSF1
